Organism: Homo sapiens
Source: MSigDB 2026.2.Hs, GO biological process

Members (14):
- MIR16-1 (microRNA 16-1)
- PPARG (peroxisome proliferator activated receptor gamma)
- RUNX1 (RUNX family transcription factor 1)
- MIR15B (microRNA 15b)
- ROCK2 (Rho associated coiled-coil containing protein kinase 2)
- ROCK1 (Rho associated coiled-coil containing protein kinase 1)
- MIR34C (microRNA 34c)
- MIR34A (microRNA 34a)
- GATA4 (GATA binding protein 4)
- MIR195 (microRNA 195)
- MIR214 (microRNA 214)
- MIR199A1 (microRNA 199a-1)
- MIR17 (microRNA 17)
- MIR34B (microRNA 34b)

Gene set: GOBP_REGULATION_OF_CONNECTIVE_TISSUE_REPLACEMENT
regulation of connective tissue replacement
Exact source: GO:1905203
